Set: PMC4748538-12864 2016 2423 MOESM6 ESM.xlsx-Add File 6C Comp Up-Reg genes-Additional File 6C
Species: Homo sapiens
Database: Enrichr library Rummagene signatures
Study: PMC4748538
Set type: gene sets mined from supplementary tables of open-access papers
Resource: https://rummagene.com/

Labelled up (34):
ACADS, ACADVL, AGR2, ALAD, ANGPTL4, ARF4, ATOX1, ERO1B, ETFDH, FBP2, FCGRT, HTATIP2, IFI30, IGFBP2, KLF11, KRT8, LBP, LTF, MUC20, NDRG2, PDK4, RCN1, RNASE1, RPA3, SERPINB6,
SHF, SLC25A20, SORT1, SYTL1, TMEM50B, TMEM79, TST, TXN, UCP2
